Npat
Mus musculus, miEAA, miRTarBase mature

microRNAs (9):
mmu-miR-190a-5p, mmu-miR-804, mmu-miR-298-5p, mmu-miR-26a-5p, mmu-miR-709, mmu-miR-17-5p, mmu-miR-1967, mmu-miR-301b-3p, mmu-miR-136-5p
